Organism: Homo sapiens
Source: Harmonizome dataset Reactome Pathways 2024
Set type: pathway
Association: protein-pathway associations from curated pathways
Measurement: association by literature curation

Genes (45):
- ADRM1 (ADRM1 26S proteasome ubiquitin receptor)
- CBFB (core-binding factor subunit beta)
- CDKN2A (cyclin dependent kinase inhibitor 2A)
- EP300 (EP300 lysine acetyltransferase)
- MDM2 (MDM2 proto-oncogene)
- PSMA1 (proteasome 20S subunit alpha 1)
- PSMA2 (proteasome 20S subunit alpha 2)
- PSMA3 (proteasome 20S subunit alpha 3)
- PSMA4 (proteasome 20S subunit alpha 4)
- PSMA5 (proteasome 20S subunit alpha 5)
- PSMA6 (proteasome 20S subunit alpha 6)
- PSMA7 (proteasome 20S subunit alpha 7)
- PSMB1 (proteasome 20S subunit beta 1)
- PSMB2 (proteasome 20S subunit beta 2)
- PSMB3 (proteasome 20S subunit beta 3)
- PSMB4 (proteasome 20S subunit beta 4)
- PSMB5 (proteasome 20S subunit beta 5)
- PSMB6 (proteasome 20S subunit beta 6)
- PSMB7 (proteasome 20S subunit beta 7)
- PSMC1 (proteasome 26S subunit, ATPase 1)
- PSMC2 (proteasome 26S subunit, ATPase 2)
- PSMC3 (proteasome 26S subunit, ATPase 3)
- PSMC4 (proteasome 26S subunit, ATPase 4)
- PSMC5 (proteasome 26S subunit, ATPase 5)
- PSMC6 (proteasome 26S subunit, ATPase 6)
- PSMD1 (proteasome 26S subunit, non-ATPase 1)
- PSMD11 (proteasome 26S subunit, non-ATPase 11)
- PSMD12 (proteasome 26S subunit, non-ATPase 12)
- PSMD13 (proteasome 26S subunit, non-ATPase 13)
- PSMD14 (proteasome 26S subunit, non-ATPase 14)
- PSMD2 (proteasome 26S subunit ubiquitin receptor, non-ATPase 2)
- PSMD3 (proteasome 26S subunit, non-ATPase 3)
- PSMD6 (proteasome 26S subunit, non-ATPase 6)
- PSMD7 (proteasome 26S subunit, non-ATPase 7)
- PSMD8 (proteasome 26S subunit, non-ATPase 8)
- RPS27A (ribosomal protein S27a)
- RUNX3 (RUNX family transcription factor 3)
- SEM1 (SEM1 26S proteasome subunit)
- SMURF1 (SMAD specific E3 ubiquitin protein ligase 1)
- SMURF2 (SMAD specific E3 ubiquitin protein ligase 2)
- SRC (SRC proto-oncogene, non-receptor tyrosine kinase)
- TGFB1 (transforming growth factor beta 1)
- UBA52 (ubiquitin A-52 residue ribosomal protein fusion product 1)
- UBB (ubiquitin B)
- UBC (ubiquitin C)

Set: Regulation of RUNX3 expression and activity
Link: https://reactome.org/PathwayBrowser/#/R-HSA-8941858
